cbz
Homo sapiens, Harmonizome dataset GeneRIF Biological Term Annotations

Set type: biological term
Association: gene-biological term associations from literature-supported statements describing functions of genes
Measurement: association by literature curation

Genes (7):
- ABCB1 (ATP binding cassette subfamily B member 1)
- CYP3A4 (cytochrome P450 family 3 subfamily A member 4)
- EPHX1 (epoxide hydrolase 1)
- HDAC1 (histone deacetylase 1)
- MTHFR (methylenetetrahydrofolate reductase)
- SCN1A (sodium voltage-gated channel alpha subunit 1)
- UGT2B7 (UDP glucuronosyltransferase family 2 member B7)
